# ATP levels increased

Organism: Caenorhabditis elegans
Source: WormBase phenotype annotations

Animals exhibit an increase in the cellular levels of Adenosine-5'-triphosphate (ATP), compared to control. ATP is a nucleotide that plays a versatile role in cell biology.

Genes whose perturbation gives this phenotype (5):
- clk-6: (allele) WBPaper00036073
- daf-2 (Insulin-like receptor subunit beta;Protein kinase domain-containing protein;receptor protein-tyrosine kinase): (RNAi) WBPaper00041842
- phb-1 (Mitochondrial prohibitin complex protein 1): (RNAi) WBPaper00035277
- phb-2 (Mitochondrial prohibitin complex protein 2): (RNAi) WBPaper00035277
- ucp-4 (UnCoupling Protein (mitochondrial substrate carrier)): (RNAi) WBPaper00040353

Identifier: WBPhenotype:0002264
Parent terms: is a ATP levels variant
